# NAD-dependent protein lysine deacylase activity

Organism: Drosophila melanogaster
Source: Gene Ontology annotations
Aspect: molecular function
Evidence codes: IEA electronic annotation

Catalysis of the reaction: N6-acyl-L-lysyl-[protein] + NAD+ + H2O = 2''-O-acyl-ADP-D-ribose + nicotinamide + L-lysyl-[protein].

Genes annotated directly (1):
- Sirt2 (Sirtuin 2): enables, IEA

Further genes annotated to more specific terms (4):
Sirt1, Sirt4, Sirt6, Sirt7

Identifier: GO:0141218
Parent terms: is a acyltransferase activity, transferring groups other than amino-acyl groups; is a catalytic activity, acting on a protein; is a deacylase activity
Child terms with annotated genes: NAD-dependent protein lysine deacetylase activity (5); protein-succinyllysine desuccinylase activity (1); protein-glutaryllysine deglutarylase activity (1)
